# MicroRNA MIR196 family (MIR196)

Organism: Homo sapiens
Source: HGNC gene groups

miR-196 is a non-coding RNA called a microRNA that has been shown to be expressed in human (MI0000238, MI0000279) and mouse (MI0000552, MI0000553). miR-196 appears to be a vertebrate specific microRNA and has now been predicted or experimentally confirmed in a wide range of vertebrate species (MIPF0000031). In many species the miRNA appears to be expressed from intergenic regions in HOX gene clusters. The hairpin precursors are predicted based on base pairing and cross-species conservation—their extents are not known. In this case the mature sequence is excised from the 5' arm of the hairpin. It has been suggested that a rare SNP (rs11614913) that overlaps has-mir-196a2 has been found to be associated with non-small cell lung carcinoma. References: PMID:17115073, PMID:17150553.

Members (3):
- MIR196A1 (microRNA 196a-1)
- MIR196A2 (microRNA 196a-2)
- MIR196B (microRNA 196b)

Identifier: HGNC group 1721
Parent terms: subgroup of MicroRNAs (MIR)
